Set: TG(18:3(6Z,9Z,12Z)/15:0/20:2n6)
Species: Homo sapiens
Database: Harmonizome dataset HMDB Metabolites of Enzymes
Link: http://www.hmdb.ca/metabolites/HMDB52860
Set type: metabolite
Association: protein-metabolite associations by manual literature curation
Measurement: association by literature curation

Genes (34):
APOA1, APOA4, APOA5, APOB, APOC3, APOE, CD36, CEL, CES1, CETP, CPT1A, CPT1B, CPT2, DGAT1, DGAT2, LIPA, LIPC, LIPE, LIPF, LIPG, LPL, MGLL, MOGAT1, MOGAT2, MOGAT3,
MTTP, P4HB, PLB1, PNLIP, PNLIPRP1, PNLIPRP2, PNPLA3, PNPLA4, SLC27A1
